lactoylglutathione lyase activity
Xenopus tropicalis, Gene Ontology annotations

Catalysis of the reaction: (R)-S-lactoylglutathione = glutathione + methylglyoxal.

Identifier: GO:0004462
Parent terms: is a carbon-sulfur lyase activity
Aspect: molecular function
Evidence codes: IEA electronic annotation; ISS sequence or structural similarity

Genes annotated directly (1):
- glo1 (glyoxalase 1): enables, IEA; ISS
